ammonium homeostasis
Mus musculus, Gene Ontology annotations

Any biological process involved in the maintenance of an internal steady state of ammonium.

Identifier: GO:0097272
Synonyms: ammonia homeostasis
Parent terms: is a inorganic ion homeostasis
Child terms with annotated genes: intracellular ammonium homeostasis (1)
Aspect: biological process
Evidence codes: IBA biological aspect of ancestor; IEA electronic annotation; IMP mutant phenotype; ISO sequence orthology; ISS sequence or structural similarity

Genes annotated directly (3):
- Apc (APC, WNT signaling pathway regulator): acts upstream of or within, IMP (regulates metabolic process) PMID:16740478
- Otc (ornithine transcarbamylase): involved in, IEA; ISO
- Slc12a1 (solute carrier family 12, member 1): involved in, ISS

Genes annotated directly: involved in, IBA (4):
Rhbg, Rhag, Rhd, Rhcg

Further genes annotated to more specific terms (1):
- Glul (glutamate-ammonia ligase)
